# HT55-large intestine

Organism: Homo sapiens
Source: Enrichr library Achilles fitness
Set type: genes whose shRNA knockdown changes the fitness of a cancer cell line more than in other lines
Resource: http://www.broadinstitute.org/achilles

Fitness increased (220):
ZNF569, KCNA6, LEO1, GRK5, TXNDC5, ZSCAN32, HSDL2, GPR160, PLPP2, OR51F2, ACYP1, HNRNPLL, PPP1R3F, GAK, ZNF347, SRCAP, TRPM3, RPS6KC1, PCCA, ETV7, PLA2G7, PITPNM1, STK17A, IL1RAP, SYT4,
SLC5A3, PPIH, HNF4G, STX19, RAB28, KRT75, PGM1, FBXW2, ZNF423, CLK3, DGCR2, STIL, SRY, ARFGAP3, MPL, MMP14, CDH7, TCF3, PDCD1, SLC12A2, ARID1A, TFB1M, TRIM6-TRIM34, FOXO3, EIF6,
GIT2, TRIM34, SMPDL3A, EXO1, RNPS1, SRPRA, FKBP9, CPPED1, VHLL, MXD4, RNF138, STAT5A, RAB3A, NR5A1, EXOSC4, LIN52, PTER, STK32C, KITLG, GTF2A1L, ZNF239, FMNL1, FOXO3B, RASGRP2, HNRNPH2,
FGD1, RGS17, SPATA8, TNK2, PRKAR2A, SLC16A14, EML2, ZNF493, PLAAT1, IKZF4, AXL, RANBP9, MKRN1, ADH6, SOX30, CHN2, NUMB, PSME1, CBLB, CPA4, PCDHA2, ARHGEF12, CXCL2, HSD17B1, FKBP9P1,
ZNF729, TAS2R45, BCHE, MXI1, ITGB3BP, ZNF35, BLOC1S5-TXNDC5, CLDN8, GPR119, BAAT, TM9SF3, IRX3, SLK, GATM, LMO1, BRIP1, KCNJ15, ZNF236, GPR15, CCNC, ANP32B, COPS2, ABCB5, NPY4R, PARP8,
RWDD2A, ENAM, ZNRF2, TAS2R5, PRAG1, SPATS2L, ZNF124, EDA, RPL36A-HNRNPH2, ARPIN-AP3S2, MS4A6A, TRIM13, CHFR, USP9X, CCKBR, TRHR, TPK1, RNF34, LAD1, INHBA, ZHX2, ZNF398, VAMP7, HPS6, PRKDC,
GCM1, ALX4, LPP, HLA-DQA1, CRNN, RNF39, IDH2, PCDHAC1, INPP5F, PLA2G6, PCDHA13, CXCL1, TFB2M, LYPLA1, PAWR, SLC25A4, DHX8, ALDH8A1, SLC10A6, AGTR1, IFNA21, AKAP3, ROBO3, SPOCK1, RABEP1,
ZFAND3, IFNA5, SIAE, ZNF257, CAMK4, SLCO1B1, LPAR2, SSH3, BRD2, ZNF860, PARP14, INTS12, OR56B1, PCDHA10, PPM1D, FBXL20, MDK, PKD2, RNF212, CHRNB2, PRCP, DEGS1, STRADA, GALNT13, SLC17A7,
TRAIP, DMAC2L, ARID4A, SPINK6, PLPP1, CHRNA1, CAMK1G, IFNA14, DICER1, PLCB2, PSEN1, EGR2, PTRH2, OR7G2, NEK2, GJA1, TMEFF2, ZP2, SLITRK4, HNRNPH1

Fitness decreased (255):
ABCC13, ABLIM3, ACACA, ACCS, ACLY, ACO2, ACTB, ACTN4, ACTR2, ADCY2, ADGRD2, ADGRE3, ADGRL2, ADORA1, ADSL, AHCYL1, ALG12, AP2S1, APOM, ARHGDIG, ARHGEF19, ARPC2, ATF4, ATP5F1A, ATP5PD,
ATP6V0A1, ATP6V1G2-DDX39B, BIRC5, BMPR1A, CACNA1I, CALML3, CANX, CAPN9, CCR7, CD207, CDK9, CELA2B, CENPF, CHAF1A, CHD5, CHRNG, CHST14, CLIP1, CNGB3, CNNM4, COL5A2, COPE, COX11, COX8A, CP,
CTNNB1, CWC22, CYC1, CYP11B2, CYP2C9, DDX18, DDX31, DDX39B, DIO2, DMAP1, EFTUD2, EIF3F, EIF4A1, EIF4A3, EIF4E, EIF5AL1, ELL, ERF, ETV6, EXOC2, EXOSC1, EXOSC9, EZH2, FAS, FASN,
FGD5, FGFR1, FUS, GALNS, GALNTL5, GATA6, GPR142, GPR19, GRHL2, GRK7, GSK3B, GTPBP3, H2AC8, H4C13, H4C14, H4C15, H4C9, HBE1, HLA-DRB5, HNF1B, HNRNPA0, HOXB6, HPD, HSPA8, ICAM4,
IDE, IGF1R, IGF2R, IK, IL18, IL1R1, IQGAP1, IRF2BP1, IRS2, ITGA2B, ITGA4, KAT6A, KCNE1, KCNG4, KDM1A, KHSRP, KLF5, KLK1, KMT2C, LAMA3, LANCL2, LARS1, LBX1, LILRP2, LOC390705,
LOC647208, LRP12, LSM2, LYVE1, MAP2K3, MAX, MBD1, MBIP, MCHR2, MED1, MED16, MLC1, MMP24, MNT, MRPL38, MS4A7, MTA1, MTCH2, MTHFD1, MTOR, MXD3, MYB, MYL12A, MYL12B, NDUFA9,
NDUFB6, NDUFS1, NDUFS7, NEDD8, NPHP4, NPTN, NR2F6, NUDT1, NUP155, NUP93, NUP98, OC90, ONECUT2, OR2T1, OR2T12, PAK1IP1, PAQR4, PDGFRA, PECR, PEX1, PEX5, PLAGL2, PLCH1, PLOD3, PMM1,
POLG2, POLR1C, POU4F3, PPP1R16B, PPP6C, PRKD3, PSMA7, PSMB3, PSMC1, PSMC5, PTGER3, PTP4A2, PTPN11, RAB11FIP5, RAB22A, RANBP2, REEP6, RING1, RIOK1, RNASET2, RNF130, RNF146, RNF149, RPA2, RPGR,
RPL34, RPL6, RPS10, RPS10-NUDT3, RPS18, RPS6, SCAP, SCD, SCNN1G, SENP3-EIF4A1, SLC25A27, SLC39A13, SLC39A7, SLC6A9, SLIT2, SMAD4, SMU1, SNRPB, SNRPC, SPARC, SRP19, SRSF3, SULT4A1, SUPT6H, SUZ12,
SYT9, TARDBP, TEAD1, TFAP2E, TMPO, TPSD1, TRIM26, TRIM36, TRPM6, TRRAP, TSC22D2, TSC22D4, TUBB4B, TUBG1, TUSC3, UBAP1, UBC, UBQLNL, UBR5, UNKL, UROD, USP40, VARS1, VCP, WARS1,
WNK1, YAP1, ZNF41, ZNF800, ZRANB2
